Organism: Dictyostelium discoideum
Source: Gene Ontology annotations
Aspect: biological process
Evidence codes: IBA biological aspect of ancestor; IEA electronic annotation

Genes annotated directly (1):
- mcfO (EF-hand domain-containing protein): involved in, IBA; IEA

GO term: malate-aspartate shuttle
The process of transferring reducing equivalents from NADH in the cytosol to the mitochondria via malate. Cytosolic aspartate aminotransferase converts aspartate to oxaloacetate, and cytosolic malate dehydrogenase uses NADH to convert oxaloacetate to malate in the cytosol; the malate-alpha-ketoglutarate carrier then transports the malate into the mitochondria where mitochondrial malate dehydrogenase uses NAD to convert malate back to oxaloacetate; the electrons on the reduced NADH are then available for use in the electron transport chain; mitochondrial aspartate aminotransferase converts oxaloacetate to aspartate, and the glutamate-aspartate carrier transports the aspartate back to the cytosol to complete the cycle.
Identifier: GO:0043490
Synonyms: malate aspartate shuttle; malate/aspartate shuttle; malate:aspartate shuttle
Parent terms: is a NAD+ metabolic process
